regulation of potassium ion transport
Drosophila melanogaster, Gene Ontology annotations

Any process that modulates the frequency, rate or extent of the directed movement of potassium ions (K+) into, out of or within a cell, or between cells, by means of some agent such as a transporter or pore.

Identifier: GO:0043266
Synonyms: regulation of K+ transport; regulation of potassium transport
Parent terms: is a regulation of metal ion transport
Regulates: regulates potassium ion transport
Child terms with annotated genes: positive regulation of potassium ion transport (1); regulation of potassium ion transmembrane transport (3)
Aspect: biological process
Evidence codes: IBA biological aspect of ancestor

Genes annotated directly (3):
- CG2121 (uncharacterized protein): involved in, IBA
- CG3078 (uncharacterized protein): involved in, IBA
- CG4928 (uncharacterized protein): involved in, IBA

Further genes annotated to more specific terms (3):
Hk Wnk Dpp10
